Organism: Homo sapiens
Source: Enrichr library TargetScan microRNA 2017
Set type: predicted targets of a microRNA
Resource: http://www.targetscan.org/

Genes (1532):
A1CF, A4GNT, AADACL3, AAK1, AATF, ABCC9, ABCD1, ABCD2, ABHD2, ABHD4, ABLIM3, ABR, ACAD10, ACLY, ACOT13, ACSS1, ACTR1A, ACTR8, ACVR1C, ACVR2B, ADAM10, ADAM11, ADAM22, ADAMTS1, ADAR,
ADCY1, ADCY2, ADCYAP1R1, ADGRF2P, ADGRG3, ADGRG5, ADH1B, ADIPOQ, ADM2, ADRB1, AFAP1, AFG2A, AFMID, AGFG2, AGO4, AGPAT4, AIF1L, AK2, AKR1C4, AKT2, ALDOB, ALG13, ALG3, ALKBH1, ALOXE3,
ALPK3, AMBP, AMIGO2, AMMECR1L, AMOT, AMPD2, ANGEL1, ANKRD11, ANKRD13C, ANKS3, ANO2, ANO5, ANTXR2, AOC3, AOPEP, AP2B1, AP3S2, APBA1, APBB1, APMAP, APOA5, APOL6, APPBP2, APPL1, AQP2,
AQP6, ARC, ARG2, ARGFX, ARHGAP19, ARHGAP26, ARHGAP29, ARHGAP5, ARHGEF26, ARHGEF3, ARHGEF39, ARHGEF6, ARHGEF9, ARL11, ARL4A, ARL6IP5, ARNT2, ARPIN-AP3S2, ART3, ASB16, ASB7, ASB8, ASCC3, ASXL1, ATAD3A,
ATAD3B, ATCAY, ATP10B, ATP1B4, ATP2A2, ATP2A3, ATP2B2, ATP5MF-PTCD1, ATP6V0D2, ATP8A1, ATPSCKMT, ATRN, ATXN7L3, ATXN7L3B, AWAT2, AXIN1, AXL, AZIN1, BACH2, BAG5, BAGE2, BAGE3, BAGE4, BAGE5, BAIAP3,
BBS5, BBX, BCAS1, BCL2L1, BCL2L11, BCL6B, BEND4, BGN, BHLHE40, BIN3, BLOC1S5, BMP8A, BMP8B, BMS1, BRF1, BRPF3, BRWD1, BSN, BTK, BTNL9, C10orf90, C11orf21, C11orf58, C11orf68, C11orf87,
C14orf93, C19orf12, C1orf198, C1orf21, C1QTNF5, C2orf68, C2orf72, C3orf38, C8orf33, CA12, CA7, CABLES1, CABLES2, CACNA1E, CACNA1I, CACNA2D2, CALML4, CALN1, CAMK2A, CAMK2G, CAMTA1, CARINH, CASC3, CASKIN1, CASP10,
CASP9, CASZ1, CAV1, CBFA2T3, CBR1, CBX5, CCDC124, CCDC50, CCDC70, CCL4, CCL4L1, CCL4L2, CCNJ, CCNO, CCRL2, CCSAP, CD200R1L, CD302, CD44, CD5, CD79B, CD99L2, CDC23, CDCA8, CDCP2,
CDK6, CDS1, CDS2, CDSN, CEBPG, CELF5, CELSR1, CEMIP, CEP44, CEPT1, CERK, CERS4, CFAP157, CFL2, CHD5, CHD6, CHIC1, CHM, CHMP3, CHRNA2, CHRNA3, CHRNA4, CHRNB2, CHST10, CHST2,
CHST6, CHTF8, CHURC1-FNTB, CIB2, CIDEA, CILK1, CIP2A, CISD3, CIT, CLCN4, CLCN5, CLCN6, CLDN19, CLEC16A, CLEC18A, CLEC18B, CLEC18C, CLEC5A, CLLU1, CLRN1, CLTB, CMBL, CMKLR1, CMTM3, CMTR1,
CNDP2, CNGA2, CNIH1, CNKSR3, CNN1, CNOT6L, CNOT7, CNTLN, CNTN2, CNTN5, CNTNAP2, COA7, COASY, COL17A1, COL1A1, COL4A1, COMMD9, COQ10B, CORO2A, CORO7, COXFA4L2, CPLX4, CPSF7, CPT1A, CRAMP1,
CRB1, CREB3L2, CREB3L4, CREB5, CREBL2, CREBRF, CRIP3, CRLS1, CRMP1, CRP, CRTC1, CRYGS, CSF2RB, CSMD1, CSTF3, CTIF, CTNNB1, CTPS2, CUX1, CUZD1, CX3CL1, CXCL12, CXCR6, CYB561D1, CYB5R1,
CYFIP2, CYP20A1, CYP26B1, CYP2F1, CYP4F2, CYP4F3, CYP7A1, CYREN, CYS1, CYTH3, CYTH4, CYYR1, DAGLA, DAZAP1, DBH, DBN1, DBT, DCAF10, DCAF17, DCAF4L1, DCHS1, DCLK1, DCTN5, DCUN1D2, DCUN1D5,
DCX, DDAH1, DDHD2, DDI1, DDX42, DENND1C, DENND5B, DFFA, DGAT2L6, DGKI, DHX33, DIDO1, DIMT1, DIPK1B, DIRAS2, DIS3, DLGAP2, DLL4, DMWD, DNAAF6, DNAJB12, DNAJC16, DNAJC30, DNAJC5, DND1,
DOK2, DOK4, DOT1L, DPYSL2, DPYSL5, DRC4, DRP2, DSCC1, DSTN, DSTYK, DTL, DTX4, DUSP2, DUSP5, DVL1, DYRK1A, DZIP1, E2F2, E2F4, ECE2, EDA, EFNA5, EFNB2, EFR3B, EGF,
EIF1AD, EIF2S1, ELAPOR1, ELFN2, ELL2, ELMO1, ELMOD3, ELOA, ELOF1, ENAH, ENO2, ENOX1, ENPP1, ENTPD7, ENTREP1, EP400, EPAS1, EPB41L1, EPB41L3, EPG5, EPM2AIP1, EPO, ERBB4, ERF, ERG,
ERGIC1, ERN2, ESYT1, ETF1, ETV4, EVI5, EXD1, EXOC2, EXOC6, EXOG, FADD, FADS1, FADS2, FADS6, FAF2, FAIM2, FAM131C, FAM13A, FAM168A, FAM168B, FAM169BP, FAM180A, FAM20A, FAM219B, FAM222B,
FAM3B, FAM53C, FASTKD2, FAT2, FAT3, FAXDC2, FBXL20, FBXL7, FBXO27, FBXO28, FBXO31, FBXO32, FCHSD2, FDX1, FGB, FGD3, FGF1, FGF14, FGF5, FGF9, FGR, FHAD1, FHDC1, FKBP5, FLYWCH1,
FMN1, FMR1, FNDC5, FNTB, FOXA1, FOXA3, FOXI1, FOXJ3, FOXK1, FOXL2NB, FOXO1, FOXRED2, FPGT, FREM1, FREM2, FRY, FSD1L, FSTL1, FSTL4, FSTL5, FUT3, FUT8, FUT9, FXN, FYCO1,
GAB1, GABRB1, GABRB2, GABRE, GABRG2, GALE, GALNT4, GAS1, GASK1B, GATAD2B, GATD1, GCC1, GCFC2, GDAP1L1, GDAP2, GFPT1, GFRA1, GFRA3, GGA1, GGCX, GIMAP6, GINS2, GIT1, GJB6, GLG1,
GLI2, GLRX3, GLT1D1, GM2A, GMEB2, GMFB, GNAI3, GNAT1, GNB5, GNG12, GNL1, GNRHR, GOLGA7B, GOLPH3, GOSR2, GPBP1, GPD1L, GPER1, GPR173, GPR26, GPX3, GRIA1, GRIA2, GRIPAP1, GRK3,
GRM5, GRM6, GSG1L, GTF2F1, GUCA2A, GUCY1A1, GXYLT1, H1-0, H2AC15, H2AZ2, H2BC12, H2BC18, H3C1, HACD3, HARS1, HAS3, HDAC4, HDAC9, HDLBP, HECTD2, HECTD4, HEMGN, HEMK1, HERC6, HEXIM1,
HEYL, HGSNAT, HHIPL1, HINFP, HIPK2, HLA-DOB, HLA-DPB1, HLA-G, HMG20A, HMGB3, HNF4A, HNRNPC, HNRNPDL, HOXA7, HOXB13, HOXC8, HOXC9, HOXD13, HPD, HPN, HPS3, HR, HS6ST1, HSDL1, HSF2BP,
HSPA12A, HSPB2, HTR4, IBA57, IBTK, ICOSLG, IDE, IDNK, IFFO1, IFFO2, IFI44L, IFNA1, IFNA13, IFNAR2, IGSF9B, IKBKE, IL17RA, IL17RD, IL17REL, IL1A, IL21R, IL2RB, IL7, IMPDH1, INA,
INAVA, ING5, INHBE, INKA2, IPCEF1, IPO11, IPO8, IPO9, IQSEC1, IREB2, IRF4, IRGQ, IRS2, IRX2, ISY1-RAB43, ITCH, ITGA2, ITGAV, ITPK1, ITPRIPL2, JAKMIP3, JCAD, JHY, JMJD6, JPH2,
JRK, JUP, KATNAL1, KAZN, KBTBD12, KCNA6, KCNA7, KCNB1, KCNC1, KCND1, KCND2, KCNE3, KCNIP1, KCNIP3, KCNJ8, KCNJ9, KCNN3, KCNQ4, KCNS1, KCTD10, KCTD11, KCTD12, KCTD14, KCTD15, KCTD2,
KCTD9, KDELR1, KDM1B, KDM2A, KDM4A, KIAA0040, KIAA0930, KIAA1143, KIF24, KIF6, KITLG, KLF13, KLHL15, KLHL18, KLK2, KLK4, KMT2C, KNCN, KNG1, KPNA4, KREMEN2, KRT19, KRT36, KRT77, KRT8,
KRTAP4-8, KSR2, L3MBTL4, LAMP2, LAMP5, LARP1, LARP1B, LCE1C, LDHAL6A, LDLRAD3, LEMD2, LEP, LGALSL, LGI2, LGR4, LHFPL3, LIMK1, LINC00598, LINC02693, LMNTD1, LMX1B, LONRF2, LPGAT1, LPL, LPO,
LPP, LRAT, LRP3, LRP4, LRRC19, LRRC36, LRRC4, LRRC46, LRRC58, LRRC8A, LRRN4, LRTM2, LSAMP, LSM5, LST1, LTB4R, LUZP1, LUZP2, LY6E, LY75-CD302, LYAR, LYPD6, LYRM1, LYRM7, LYSMD3,
MACC1, MAFG, MAGEA5P, MAML2, MAP1B, MAP2, MAP2K4, MAP2K6, MAP4, MAP6D1, MAPK10, MARCHF5, MARCHF9, MASP1, MAST4, MAT2A, MBD1, MBD6, MCHR2, MCTS1, MDM4, MEA1, MEAK7, MECP2, MED13,
MED14, MED16, MED21, MED26, MEGF11, MEGF8, MEIS1, METTL8, MFAP1, MFAP3L, MFAP4, MFRP, MGAT4A, MGAT5B, MICAL3, MID1, MIEN1, MIMS2, MIS12, MITF, MKRN1, MLEC, MLLT6, MOB3B, MOBP,
MOCS1, MOSPD1, MPC2, MPP2, MPZL2, MRPL10, MRPL17, MRPL19, MRPL30, MRPL49, MSI1, MSI2, MTHFR, MTMR3, MTX3, MUC15, MUC16, MUC20, MUC5B, MUS81, MVK, MXD1, MXD3, MYADML2, MYBPC3,
MYCL, MYO3B, MYOCD, MYOM3, N4BP2, N4BP3, NALF1, NANOS2, NAP1L1, NAT9, NATD1, NCAN, NCS1, NDE1, NDFIP1, NDUFA11, NDUFC2-KCTD14, NEDD4L, NEK11, NELL2, NEUROD2, NFAM1, NFASC, NGFR, NIBAN1,
NICN1, NID1, NKX2-2, NLRC3, NME3, NMNAT2, NMT1, NOTCH2, NPAP1, NPHP3, NPSR1, NR2E1, NR2F6, NR3C1, NRCAM, NRSN1, NSA2, NT5C2, NTRK2, NUB1, NUCKS1, NUDCD3, NUFIP2, NUP160, NUS1,
NUTM2D, NXPH1, NXPH3, NXT2, OCIAD1, OGT, OIT3, OLIG2, OLR1, ONECUT2, OPA3, OPN3, OPN5, OR51E1, ORAI3, ORC4, ORMDL2, ORMDL3, OSBPL8, OTUD6B, OTUD7A, OTULIN, OTULINL, OXNAD1, P2RY11,
P2RY13, P2RY2, P2RY6, PABPN1L, PADI2, PADI3, PAFAH1B2, PAG1, PAK1, PAK6, PALM, PANK1, PANK3, PARD6G, PARM1, PARVB, PAX1, PAX6, PCDH19, PCDHA1, PCDHA10, PCDHA11, PCDHA12, PCDHA13, PCDHA2,
PCDHA3, PCDHA4, PCDHA5, PCDHA6, PCDHA7, PCDHA8, PCDHA9, PCDHAC1, PCDHAC2, PCGF3, PCGF5, PCLO, PDCD2, PDCD7, PDE10A, PDGFD, PDGFRB, PDK3, PDLIM2, PDPN, PDXK, PDXP, PEAK3, PERP, PFKFB2,
PGAP1, PGAP6, PGM3, PHF14, PHKG2, PI4K2A, PIEZO2, PIK3C2A, PIK3R1, PIK3R3, PIM3, PKD2L1, PLA2G4D, PLAA, PLCXD3, PLEKHB1, PLEKHG4B, PLEKHH1, PLEKHO2, PLEKHS1, PLS1, PLXDC1, PLXNA2, PLXNA4, PMCH,
PMF1, PMPCB, PNPO, PNRC2, POC1B-GALNT4, POFUT1, POFUT4, POLR2J3, POLR3A, POT1, POU2AF1, POU2F2, PPAN-P2RY11, PPARA, PPARGC1B, PPDPFL, PPIL1, PPM1A, PPM1H, PPME1, PPP1R12B, PPP1R16B, PPP1R3C, PPP1R9A, PRAF2,
PRDM16, PRKAA2, PRKACB, PRKCA, PRKCSH, PRKRIP1, PRMT2, PROM1, PRR29, PRRC2B, PRX, PSAPL1, PSG1, PSMA8, PSMB11, PSMB2, PTBP3, PTCD1, PTDSS2, PTGER3, PTGIS, PTGS1, PTH2R, PTK2B, PTK7,
PTPRE, PTPRJ, PTPRT, PURA, PUS3, PUS7L, PVR, PXMP4, PYCR3, QKI, QPCTL, QSER1, RAB11FIP1, RAB11FIP4, RAB31, RAB36, RAB3B, RAB3GAP1, RAB3GAP2, RAB43, RAB5IF, RABL3, RAD50, RAI1, RALBP1,
RALGPS1, RANBP10, RAP1GAP2, RAPGEF3, RAPGEF5, RAX2, RBM14-RBM4, RBM15B, RBM19, RBM28, RBM4, RBM5, RBM8A, RBMS3, RBMXL1, RBPJL, RCBTB1, RCC2, RCHY1, RD3, RDH16, RDX, REEP6, REST, RET,
RETREG3, RFC5, RGP1, RGS12, RGS2, RGS5, RGS6, RHOF, RIC3, RIC8A, RIMS2, RIMS3, RIPK1, RMND5A, RND1, RNF103-CHMP3, RNF14, RNF168, RNF170, RNF175, RNF180, RNF182, RNF26, RNF34, RNF4,
RORB, RPAIN, RPL27A, RPS25, RPS27L, RPS29, RPS6KL1, RPUSD4, RREB1, RRP12, RSPH4A, RSPO3, RTL10, RTL6, RTL8B, RTL9, RTN4RL1, RUFY2, RUNDC3B, RUNX1, RYBP, S100A1, S100A7A, SACK1A, SACK1H,
SACM1L, SALL1, SAMD12, SAMD5, SAPCD2, SAR1A, SARM1, SASH1, SATB2, SBF1, SBNO1, SCAMP4, SCARA5, SCD5, SCN2B, SCN3B, SCN4A, SCRT1, SDE2, SDK1, SDK2, SEC14L2, SECISBP2L, SECTM1, SEL1L3,
SELENOF, SELPLG, SEMA5A, SEMG1, SEMG2, SENP1, SEPTIN6, SERINC5, SERPINA5, SERTAD2, SESTD1, SETBP1, SEZ6, SEZ6L, SF3B3, SFTPA1, SFTPA2, SGCB, SGCZ, SGSM3, SH2D1A, SH2D2A, SH2D5, SH3BP2, SH3GL1,
SH3GL2, SH3KBP1, SH3PXD2B, SH3TC2, SHB, SHISA6, SIDT2, SIK1, SIRPA, SIRPB2, SIRPD, SIRT5, SLA2, SLC11A2, SLC12A3, SLC12A5, SLC15A2, SLC17A8, SLC1A2, SLC1A4, SLC22A23, SLC22A3, SLC22A31, SLC25A17, SLC25A34,
SLC25A4, SLC25A48, SLC25A53, SLC2A10, SLC2A12, SLC2A13, SLC35E4, SLC35F6, SLC36A1, SLC37A1, SLC38A2, SLC38A7, SLC39A14, SLC39A8, SLC39A9, SLC41A2, SLC4A4, SLC5A11, SLC5A12, SLC60A1, SLC6A17, SLC6A5, SLC6A6, SLC6A9, SLC71A2,
SLC7A5, SLFN13, SLPI, SMAD9, SMARCA5, SMARCE1, SMC2, SMCO4, SMDT1, SMIM15, SMOC2, SMU1, SMURF1, SNRNP25, SNTB2, SNTN, SNX21, SNX33, SNX6, SNX9, SOAT1, SOCS4, SOCS6, SOHLH1, SORCS2,
SOX1, SOX6, SOX7, SP1, SPART, SPATA13, SPATA31D3, SPATA31D4, SPATA6, SPATS2L, SPIN1, SPIN3, SPIRE2, SPOCK2, SPON1, SPRED1, SPRR1A, SPRR1B, SPRY3, SPTB, SPZ1, SRC, SREBF2, SREK1IP1, SRGAP3,
SRRM4, SRSF10, SSBP2, SSR1, SSX2IP, ST6GAL2, STAM2, STAT6, STEAP3, STIM1, STIMATE, STK10, STK17B, STMP1, STRA6, STRADA, STRBP, STRN, STUB1, STX17, STX18, STXBP1, STXBP5L, SUDS3, SUPT7L,
SURF4, SUV39H1, SV2B, SYK, SYN2, SYNGR3, SYNJ2, SYNPO2, SYT12, SYT2, SYT9, TACSTD2, TADA2B, TAF5L, TAF8, TAL1, TANGO2, TAOK1, TAPBP, TATDN2, TBC1D10A, TBC1D23, TBC1D5, TBCEL, TBKBP1,
TBL1X, TC2N, TCAF1, TCF20, TCF21, TCF25, TCF3, TCF4, TCL1A, TCOF1, TCP11, TEAD1, TENM2, TEPSIN, TET3, TEX15, TEX22, TFCP2L1, TFPI, TGFB2, TGFBR1, TGFBR2, TGIF2, THRB, TIAL1,
TICRR, TIFA, TIMM10B, TIMP2, TIPARP, TK2, TLCD3A, TLK1, TLR4, TLR5, TLR7, TMC5, TMCC3, TMEM106A, TMEM119, TMEM120B, TMEM150C, TMEM164, TMEM167B, TMEM174, TMEM179, TMEM181, TMEM182, TMEM184A, TMEM185A,
TMEM185B, TMEM213, TMEM222, TMEM248, TMEM259, TMEM260, TMEM37, TMEM40, TMEM50A, TMEM63C, TMEM70, TMPO, TMPRSS11BNL, TMPRSS3, TMPRSS5, TMTC1, TNFRSF21, TNFRSF9, TNFSF15, TNK1, TNNI1, TNRC18, TNRC6B, TOB2, TOM1L2,
TOP1, TOR2A, TPD52, TPPP, TPRN, TRAF1, TRAF3, TRAPPC13, TRERF1, TRIB1, TRIM4, TRIM44, TRIM55, TRMT61A, TRPA1, TRPC6, TSC1, TSPAN11, TSPAN14, TSPAN18, TSPAN7, TSPOAP1, TTC17, TTC19, TTC31,
TTC9, TTPA, TUB, TUBB1, TUSC1, TVP23C, TYW5, UBA52, UBALD2, UBE2D4, UBL4A, UBN2, UBR3, UIMC1, ULBP1, ULK2, UNC119B, UQCC1, UQCRB, USB1, USP15, USP37, USP48, UTP14A, UTP14C,
UTP15, VAMP4, VAPA, VAPB, VARS1, VDR, VEZF1, VGLL3, VIRMA, VOPP1, VPS36, VSIG10, VSIR, VSNL1, VSTM4, VTA1, VTCN1, VWA8, VXN, WASF2, WDFY2, WDR37, WDR48, WDR5B, WDR81,
WFDC13, WIZ, WNT7B, WSCD2, WT1, WWP2, WWTR1, XIAP, XKR4, XKR5, XKR7, XPOT, XRN1, XRRA1, YES1, YIPF6, YPEL1, YPEL2, ZBED4, ZBTB21, ZBTB37, ZBTB43, ZBTB44, ZBTB8B, ZC3H12D,
ZC3H7B, ZC3HAV1L, ZCCHC14, ZCCHC24, ZCCHC4, ZDBF2, ZEB2, ZFHX3, ZFP28, ZFTA, ZFYVE27, ZHX3, ZKSCAN2, ZMIZ1, ZMYND11, ZNF219, ZNF234, ZNF275, ZNF286A, ZNF286B, ZNF331, ZNF362, ZNF365, ZNF382, ZNF445,
ZNF469, ZNF488, ZNF506, ZNF507, ZNF510, ZNF549, ZNF551, ZNF578, ZNF589, ZNF641, ZNF648, ZNF652, ZNF655, ZNF678, ZNF704, ZNF706, ZNF714, ZNF716, ZNF732, ZNF740, ZNF761, ZNF774, ZNF776, ZNF780A, ZNF880,
ZNHIT6, ZNRF3, ZP4, ZSCAN29, ZSCAN31, ZSCAN32, ZYG11B

Gene list: hsa-miR-4776-5p
